Organism: Canis lupus familiaris
Source: Gene Ontology annotations
Aspect: biological process
Evidence codes: IBA biological aspect of ancestor; IEA electronic annotation

Genes annotated directly (1):
- MACIR (macrophage immunometabolism regulator): involved in, IBA; IEA

Genes annotated directly: involved in, IEA (16):
APPL2, PDCD4, MEFV, CHRNA7, IKBKB, JAK2, PYCARD, ZFP36, ADCY7, NFKBIA, RELA, CHID1, HMOX1, ABCD2, ABCD1, F2

GO term: negative regulation of cytokine production involved in inflammatory response
Any process that stops, prevents or reduces the frequency, rate or extent of cytokine production involved in inflammatory response.
Identifier: GO:1900016
Parent terms: is a negative regulation of cytokine production; is a regulation of cytokine production involved in inflammatory response
Regulates: negatively regulates cytokine production involved in inflammatory response
